# Guillouet-Gordon syndrome

Organism: Danio rerio
Source: Alliance of Genome Resources disease annotations
Evidence codes: IEA electronic annotation

A syndrome characterized by intellectual disability, speech delay, and/or motor delay of variable severity associated with variable combinations of craniofacial defects, anomalies of the extremities, and heart defects that has material basis in homozygous or compound heterozygous mutation in the MED16 gene on chromosome 19p13.

Associated genes (1):
- med16 (mediator complex subunit 16): implicated via orthology, IEA based on MED16 (Hsa)

Identifier: DOID:0070794
Synonyms: GGNS
Parent terms: is a autosomal recessive disease; is a intellectual disability; is a syndrome; is a Language Development Disorders; is a Motor Disorders
